# Arhgef15

Organism: Mus musculus
Source: miEAA, miRTarBase mature

microRNAs (9):
- mmu-miR-181c-5p
- mmu-miR-181b-5p
- mmu-miR-1902
- mmu-miR-377-3p
- mmu-miR-329-3p
- mmu-miR-342-3p
- mmu-miR-181a-5p
- mmu-miR-362-3p
- mmu-miR-181d-5p
